Organism: Sus scrofa
Source: Gene Ontology annotations
Aspect: biological process
Evidence codes: IEA electronic annotation

Genes annotated directly (3):
- APELA: involved in, IEA
- APLN (apelin): involved in, IEA
- APLNR: involved in, IEA

GO term: apelin receptor signaling pathway
A G protein-coupled receptor signaling pathway initiated by apelin binding to its receptor on the surface of a target cell, and ending with the regulation of a downstream cellular process.
Identifier: GO:0060183
Synonyms: apelin receptor signalling pathway
Parent terms: is a G protein-coupled receptor signaling pathway
